histone H3K27 acetyltransferase activity
Bos taurus, Gene Ontology annotations

Catalysis of the reaction: acetyl-CoA + histone H3 L-lysine (position 27) = CoA + histone H3 N6-acetyl-L-lysine (position 27).

Identifier: GO:0044017
Synonyms: histone acetylase activity (H3-K27 specific); histone acetyltransferase activity (H3-K27 specific); histone H3-K27 acetyltransferase activity; histone lysine N-acetyltransferase activity (H3-K27 specific)
Parent terms: is a histone H3 acetyltransferase activity
Aspect: molecular function
Evidence codes: IEA electronic annotation

Genes annotated directly (2):
- CREBBP (CREB binding protein): enables, IEA
- EP300 (E1A binding protein p300): enables, IEA
